Organism: Xenopus tropicalis
Source: Alliance of Genome Resources disease annotations
Evidence codes: IEA electronic annotation

Associated genes (1):
- lemd3 (LEM domain containing 3): implicated via orthology, IEA based on lem-2 (Cel)

Disease: cataract 46 juvenile-onset
A cataract that has material basis in homozygous mutation in the LEMD2 gene on chromosome 6p21.
Identifier: DOID:0110243
Synonyms: cataract, Hutterite type; CTRCT46; juvenilae cataract Hutterite type; juvenile cataract, Hutterite type; juvenile-onset cataract-46 with or without arrhythmic cardiomyopathy
Parent terms: is a autosomal recessive disease; is a cataract
